Relations of Homo sapiens MATR3 in MSigDB transcription factor motif sets, through Pathway Commons

MATR3 has its expression controlled by EGR1; EGR2; EGR3; EGR4; MAZ; SP1; SRF; YY1.